# regulation of potassium ion transport (GO:0043266)

Organism: Mus musculus
Source: miEAA, GO Annotations indirect mature

microRNAs (15):
mmu-miR-9-5p, mmu-miR-24-3p, mmu-miR-297a-5p, mmu-miR-15a-5p, mmu-miR-758-3p, mmu-miR-124-3p, mmu-miR-425-5p, mmu-miR-181a-5p, mmu-miR-335-3p, mmu-miR-223-3p, mmu-miR-324-3p, mmu-miR-362-5p, mmu-miR-301b-3p, mmu-miR-340-5p, mmu-miR-19b-3p
